# sphingosine-1-phosphate receptor activity

Organism: Rattus norvegicus
Source: Gene Ontology annotations
Aspect: molecular function
Evidence codes: IBA biological aspect of ancestor; IEA electronic annotation; ISO sequence orthology; ISS sequence or structural similarity

Combining with the sphingolipid sphingosine-1-phosphate (S1P), and transmitting the signal across the membrane by activating an associated G-protein.

Genes annotated directly (9):
- Sphk1 (sphingosine kinase 1): enables, ISO
- S1pr5 (sphingosine-1-phosphate receptor 5): enables, IEA
- Sphk2 (sphingosine kinase 2): enables, ISO
- S1pr2 (sphingosine-1-phosphate receptor 2): enables, IEA; IBA; ISO
- Gpr3 (G protein-coupled receptor 3): enables, IBA
- S1pr1 (sphingosine-1-phosphate receptor 1): enables, IEA; ISS; IBA; ISO
- S1pr3 (sphingosine-1-phosphate receptor 3): enables, IEA
- Gpr6 (G protein-coupled receptor 6): enables, IBA; IEA; ISO
- S1pr4 (sphingosine-1-phosphate receptor 4): enables, IEA

Identifier: GO:0038036
Synonyms: S1P receptor activity
Parent terms: is a bioactive lipid receptor activity
